Gene set: germinoma
Species: Homo sapiens
Database: Harmonizome dataset DISEASES Text-mining Gene-Disease Association Evidence Scores
Description: A germ cell cancer that lacks histologic differentiation. It usually refers to a tumor in the brain. (Human Disease Ontology, DOID_3304)
Set type: disease
Association: gene-disease associations from automated text-mining of biomedical literature
Measurement: association by text-mining

Genes (233):
AFP ALPG ALPP ALPL SALL4 POU5F1 SOX17 AVP TSPY1 SAGE1 TSPY10 TSPY3 NANOG GARIN1A KIT SOX2 DMRT1 ALPI SRY MAGEA4 SLC43A1 ENO2 TESK1 NANOS3 NRM
INHA GPC3 SPATA12 PNMA2 TP53 GPER1 SPRY4 ENTPD6 TSKS PDPN CSH1 AP2A1 ZNF354A DDIT4L CSH2 DNMT3L GRB7 POU5F1B MEG3 PTPN23 TEKT1 UTF1 GDF3 TFAP2C CT45A1
SLC17A5 CCND2 SMUG1 H3-5 RNF20 RNF112 CGB3 CGB8 EIF3C COX7A1 ZNF135 ZNF91 PTPRC RAB39B MAGEC1 NLRP7 DNAAF1 NANOS2 WT1 CALB2 GAGE12G BAK1 PRMT5 GAGE12I ATF7IP
LHCGR TDRD1 LDHA FGF4 TCL1A CTAG1A ACVR1B PIWIL4 PRL SNED1 CTAG1B PODXL PIWIL1 KRT7 KITLG HERC5 MMP16 AR DNMT3B ABCB9 PATZ1 HSD17B4 ESR2 MCFD2 MAGEA3
RNF139 WDR77 GAGE12F SYP TEAD4 PAX8 SLC5A7 SRD5A2 NR5A1 PCNA CDKN2D PDGFRA PFKP MYCL SYNPO2 PRDM14 DDX3Y DRD1 HRAS TTC12 NUTM1 LUZP4 NASP FTH1 FTL
RNF4 CLEC1B PTPRS NXF2B NXF2 SYCP1 CHGA CD68 EPB41L3 HSD17B1P1 CCNA1 GDNF STRA8 STK24 ESR1 PIWIL2 FBXO44 NME1 IGFALS CCDC6 PTHLH PRSS50 GNRH1 HAUS3 INSL3
HSD17B1 IGF2 DNMT3A LRRC4C YBX2 HSPH1 ART3 CYP26B1 KRAS YBX3 KLF4 POMC LDHC UVRAG CLDN6 AP2B1 CDH1 SOX9 RALB PROK1 FGFR3 GAGE1 ESRRB ELP1 KRT5
GIPC1 BSG RAD17 JUP HMGA1 DDX47 HSF4 LIF RAB25 CLEC11A FRMD6 AHRR SLC22A3 CD4 DDX1 KRT18 GFRA1 LACTB IFNGR2 MGAT5 YWHAB RALA PDE11A TSN LGALS1
DAZL CCNA2 BRD2 TMEM245 HAVCR1 RRAS EOMES KPNA2 GCNT1 TET1 LEMD3 CA9 EEF1A2 TFDP3 FUT4 NME2 FOXL2 ACP3 POU2AF1 OXA1L CD34 TWIST2 STK26 BANK1 TPD52
DSP NDUFA5 OCM2 AURKAIP1 KMO MXI1 ZNF85 CTNNB1
